Organism: Xenopus tropicalis
Source: Alliance of Genome Resources disease annotations
Evidence codes: IEA electronic annotation

Associated genes (1):
- cdh11 (cadherin 11): implicated via orthology, IEA based on CDH11 (Hsa)

Disease: Elsahy-Waters syndrome
A syndrome that is characterized by brachycephaly, facial asymmetry, marked hypertelorism, proptosis, blepharochalasis, midface hypoplasia, broad nose with concave nasal ridge, and prognathism; radicular dentin dysplasia with consequent obliterated pulp chambers, apical translucent cysts, recurrent infections, and early loss of teeth; vertebral fusions, particularly at C2-C3; and moderate mental retardation.
Identifier: DOID:0080631
Synonyms: Brachioskeletogenital Syndrome; branchioskeletogenital syndrome; BSG syndrome; ESWS; hypospadias, hypertelorism, upper lid coloboma, and mixed-type hearing loss
Parent terms: is a bone development disease; is a syndrome
